Organism: Homo sapiens
Source: miEAA, miRTarBase mature

microRNAs (1):
- hsa-miR-433-3p

microRNA set: FGF20
